# PMC3307061-onc2011301x21.xls-gene sets-Raouf DifBa Vs DifLum Up

Organism: Homo sapiens
Source: Enrichr library Rummagene signatures
Set type: gene sets mined from supplementary tables of open-access papers
Resource: https://rummagene.com/

Labelled up (122):
ADAMTS9, ANKRD35, APOE, ASPHD2, ATL2, BGN, BOC, CADM1, CAMSAP1, CASP1, CCDC8, CCND2, CD248, CDKN2C, CLPX, COL1A1, COL1A2, COL2A1, COL3A1, COL4A1, COL6A1, COL8A2, COPA, COPZ2, CSH1,
CSH2, CSHL1, CUL4B, CXCL14, CXCL5, CXCL6, DAB2, DCN, DLK2, DNHD1, DOHH, DPH7, DPYSL4, FKBP7, FN1, FST, FYN, GH1, GH2, GNB1L, GSDME, GXYLT2, HAP1, HSD17B14, HTRA1,
IGFBP6, INTS11, KLC1, KLF11, KLHL13, LAMA3, LMOD1, LZTS1, MAOA, MAP3K20, MLXIP, MMP1, MMP14, MMP2, MMP24, MMP3, MYH11, NAB2, NAV1, NFYA, NOTCH4, NTF3, NUP54, PAXX, PDGFRB,
PDPN, PELO, PID1, PIK3R2, PPP1R14A, PRSS21, PSME3IP1, PSPC1, RAB17, RARRES2, RCBTB2, RFLNB, RHOJ, RPL30, SCARF2, SEMA5A, SERPINH1, SHROOM1, SLC12A4, SLC15A4, SMAP1, SNAPC5, SPARC, SSR1, SVEP1,
TCEAL7, THY1, TIMP3, TIMP4, TMEM204, TPM2, TREM2, USP32, USP6, VIT, ZNF117, ZNF346, ZNF490, ZNF574, ZNF595, ZNF708, ZNF716, ZNF718, ZNF726, ZNF728, ZNF732, ZNF90

Study: PMC3307061
